Organism: Homo sapiens
Source: Harmonizome dataset CORUM Protein Complexes
Set type: protein complex
Association: protein-protein complex associations from curated complexes
Measurement: association by literature curation

Genes (8):
- GEMIN2 (gem nuclear organelle associated protein 2)
- LGALS1 (galectin 1)
- LGALS3 (galectin 3)
- SNRPD1 (small nuclear ribonucleoprotein D1 polypeptide)
- SNRPD2 (small nuclear ribonucleoprotein D2 polypeptide)
- SMN1 (survival of motor neuron 1, telomeric)
- GEMIN4 (gem nuclear organelle associated protein 4)
- SNRPD3 (small nuclear ribonucleoprotein D3 polypeptide)

Gene list: SMN containing complex
Link: http://mips.helmholtz-muenchen.de/genre/proj/corum/complexdetails.html?id=1746
